Set: purine-containing compound biosynthetic process
Species: Homo sapiens
Database: Harmonizome dataset GO Biological Process Annotations 2025
Description: The chemical reactions and pathways resulting in the formation of a purine-containing compound, i.e. any compound that contains purine or a formal derivative thereof. (Gene Ontology, GO_0072522)
Link: http://amigo.geneontology.org/amigo/term/GO:0072522
Set type: biological process
Association: gene-biological process associations from curated gene annotations
Measurement: association by literature curation

Genes (25):
- PANK4 (pantothenate kinase 4 (inactive))
- PRPS2 (phosphoribosyl pyrophosphate synthetase 2)
- GART (phosphoribosylglycinamide formyltransferase, phosphoribosylglycinamide synthetase, phosphoribosylaminoimidazole synthetase)
- HPRT1 (hypoxanthine phosphoribosyltransferase 1)
- PANK2 (pantothenate kinase 2)
- PRPSAP1 (phosphoribosyl pyrophosphate synthetase associated protein 1)
- GMPS (guanosine monophosphate synthase)
- PAICS (phosphoribosylaminoimidazole carboxylase and phosphoribosylaminoimidazolesuccinocarboxamide synthase)
- ADA (adenosine deaminase)
- PPCS (phosphopantothenoylcysteine synthetase)
- PPY (pancreatic polypeptide)
- SLC4A7 (solute carrier family 4 member 7)
- MTHFD1 (methylenetetrahydrofolate dehydrogenase, cyclohydrolase and formyltetrahydrofolate synthetase 1)
- COASY (Coenzyme A synthase)
- PANK3 (pantothenate kinase 3)
- SHMT1 (serine hydroxymethyltransferase 1)
- ADSL (adenylosuccinate lyase)
- PFAS (phosphoribosylformylglycinamidine synthase)
- PRPS1L1 (phosphoribosyl pyrophosphate synthetase 1 like 1)
- PPCDC (phosphopantothenoylcysteine decarboxylase)
- DCAKD (dephospho-CoA kinase domain containing)
- PRPSAP2 (phosphoribosyl pyrophosphate synthetase associated protein 2)
- SOAT1 (sterol O-acyltransferase 1)
- PANK1 (pantothenate kinase 1)
- ACOT7 (acyl-CoA thioesterase 7)
